Gene list: RNA splicing (GO:0008380)
Species: Drosophila melanogaster
Database: FlyEnrichr library GO Biological Process 2018
Set type: genes annotated to a Gene Ontology biological process

Genes (26):
- Acn (Acinus)
- B52 (B52)
- Brr2 (Brr2 U5 snRNP complex subunit)
- btz (barentsz)
- CG34334 (uncharacterized protein)
- CG7483 (uncharacterized protein)
- Cpsf73 (Cleavage and polyadenylation specificity factor 73)
- fand (fandango)
- fl(2)d (female lethal d)
- ldbr (lariat debranching enzyme)
- mago (mago nashi)
- mdlc (midlife crisis)
- Rbp1 (RNA-binding protein 1)
- Rbp1-like (Rbp1-like)
- Rnp4F (RNA-binding protein 4F)
- RnpS1 (RNA-binding protein S1)
- Slu7 (Slu7)
- Smu1 (Smu1 spliceosomal factor)
- snf (sans fille)
- Srrm234 (Serine-arginine repetitive matrix 2/3/4)
- tra (transformer)
- tsu (tsunagi)
- U2af38 (U2 small nuclear riboprotein auxiliary factor 38)
- U2af50 (U2 small nuclear riboprotein auxiliary factor 50)
- vir (virilizer)
- x16 (x16 splicing factor)
